Relations of Homo sapiens TIGD2 in MSigDB transcription factor motif sets, through Pathway Commons

TIGD2 has its expression controlled by CRX; LEF1; OR5I1; PITX2; SP1; ZBTB14.